# Fur – Iron Limitation iModulon

Organism: Bacillus subtilis 168
Source: iModulonDB, dataset nicolas
Method: independent component analysis of an RNA expression compendium
Expression variance explained: 2.00%

Member genes:
- ybbA (BSU_01600): enterobactin esterase [pubmed|28283524] [Function unknown]
- feuC (BSU_01610): [SW|ABC transporter ]for the siderophores Fe-enterobactin and Fe-bacillibactin (integral membrane protein) [Inorganic ion transport and metabolism]
- feuB (BSU_01620): [SW|ABC transporter ]for the siderophores Fe-enterobactin and Fe-bacillibactin (integral membrane protein) [Inorganic ion transport and metabolism]
- feuA (BSU_01630): [SW|ABC transporter] for the siderophores Fe-enterobactin and Fe-bacillibactin (binding protein) [pubmed|28283524] [Inorganic ion transport and metabolism]
- btr (BSU_01640): transcription activator ([SW|AraC family]) [Transcription]
- S119 (new_352793_352857): 5'UTR of ycgT
- ycgT (BSU_03270): NADPH:ferredoxin oxidoreductase [Energy production and conversion]
- S120 (new_353869_356316): 3'UTR of ycgT
- S130 (new_432271_432371): 5'UTR of yclN
- fpbN (BSU_03800): petrobactin  [SW|ABC transporter] (permease) [Inorganic ion transport and metabolism]
- fpbO (BSU_03810): petrobactin [SW|ABC transporter] (permease) [Inorganic ion transport and metabolism]
- fpbP (BSU_03820): petrobactin [SW|ABC transporter] (ATP-binding protein) [Inorganic ion transport and metabolism]
- fpbQ (BSU_03830): petrobactin [SW|ABC transporter]  (binding protein) [Inorganic ion transport and metabolism]
- fbpB (BSU_04530): [[protein|F899F1EE27E6D503BCC06BC52E3C7FD80B8EF725]]-regulated basic protein, acts as RNA chaperone for [[protein|CE542AE1A32CCD1ABB259E6159F7A37A8078E189]], response to iron limitation [Function unknown]
- S153 (new_506502_506670_c): 5'UTR of fbpB
- hmoA (BSU_07150): heme monooxygenase [Function unknown]
- fecC (BSU_07520): iron/ citrate [SW|ABC transporter] (binding protein) [Inorganic ion transport and metabolism]
- yfiY (BSU_08440): [SW|ABC transporter] for the siderophore schizokinen and arthrobactin (binding protein) [Inorganic ion transport and metabolism]
- S287 (new_920382_920473): 5'UTR of yfiZ
- yfiZ (BSU_08450): [SW|ABC transporter] for the siderophore schizokinen and arthrobactin (permease) [Inorganic ion transport and metabolism]
- yfhA (BSU_08460): [SW|ABC transporter] for the siderophore schizokinen and arthrobactin (permease) [Inorganic ion transport and metabolism]
- yfhC (BSU_08480): unknown [Energy production and conversion]
- yhfQ (BSU_10330): iron/ citrate [SW|ABC transporter] (solute-binding protein) [Cell wall/membrane/envelope biogenesis]
- S512 (new_1483539_1483640): independent transcript
- S513 (new_1483671_1483955): intergenic region
- S514 (new_1483957_1484044): 5'UTR of ykuJ
- ykuN (BSU_14150): flavodoxin [Energy production and conversion]
- ykuO (BSU_14160): unknown [Function unknown]
- ykuP (BSU_14170): flavodoxin [Energy production and conversion]
- fbpC (new_2316227_2316424_c): independent transcript
- glcD (BSU_28680): probably glycolate oxidase subunit [Energy production and conversion]
- glcF (BSU_28690): probable glycolate oxidase, iron-sulfur subunit [Energy production and conversion]
- ybdZ (BSU_31959): unknown [Function unknown]
- dhbF (BSU_31960): unknown
- dhbB (BSU_31970): isochorismatase [Secondary metabolite biosynthesis, transport, and catabolism]
- dhbE (BSU_31980): 2,3-dihydroxybenzoate-AMP ligase (enterobactin synthetase component E) [Secondary metabolite biosynthesis, transport, and catabolism]
- dhbC (BSU_31990): isochorismate synthase [Coenzyme transport and metabolism]
- dhbA (BSU_32000): 2,3-dihydro-2,3-dihydroxybenzoate dehydrogenase [Lipid transport and metabolism]
- S1228 (new_3292297_3292406_c): 5'UTR of dhbA
- S1229 (new_3292408_3292489_c): intergenic region
- besA (BSU_32010): ferri-bacillibactin esterase [Function unknown]
- S1230 (new_3293360_3293440_c): 5'UTR of besA
- yusU (BSU_32930): unknown [Function unknown]
- yusV (BSU_32940): [SW|ABC transporter] for the siderophores Fe-enterobactin, Fe-bacillibactin, schizokinen and arthrobactin  (ATPase) [Coenzyme transport and metabolism]
- S1267 (new_3379940_3380077_c): 5'UTR of yusV
- fhuC (BSU_33290): hydroxamate siderophore [SW|ABC transporter ](ATP-binding protein) (ferrichrome und ferrioxamine)
- fhuG (BSU_33300): hydroxamate siderophore [SW|ABC transporter ](ferrichrome und ferrioxamine) (permease)
- fhuB (BSU_33310): hydroxamate siderophore [SW|ABC transporter  ](ferrichrome und ferrioxamine) (permease)
- fhuD (BSU_33320): hydroxamate siderophore [SW|ABC transporter ](only ferrichrome) (binding protein) [Inorganic ion transport and metabolism]
- ywjB (BSU_37220): unknown [Coenzyme transport and metabolism]
- ywjA (BSU_37230): [SW|ABC transporter] (ATP-binding protein) [Defense mechanisms]
- efeO (BSU_38270): elemental iron uptake system (binding protein) [Inorganic ion transport and metabolism]
- efeU (BSU_38280): elemental iron uptake system (permease) [Inorganic ion transport and metabolism]
- yxeB (BSU_39610): hydroxamate siderophore [SW|ABC transporter] [Inorganic ion transport and metabolism]
- S1523 (new_4068171_4068967): 3'UTR of yxeB

Regulator: Fur
Function: Production and transport of siderophores for iron chelation, replacement of ferredoxins in the ETC with flavodoxins, RNA chaperones for iron-limited conditions, heme degradation
Category: Elements
Overlap with the known regulon: precision 89%, recall 60%
